Organism: Homo sapiens
Source: ChEA3 tissue library, upper GI
Content: genes co-expressed with the factor in samples of this tissue

Co-expressed genes (300):
DRGX, RHOT1P3, DUTP3, OR14C36, SIRPD, PRDX2P1, RTN3P1, AC006994.3, PCDHA3, HSPA8P18, CTD-3105H18.4, MSH4, CARTPT, KRT18P17, GCNT1P3, RP11-420J11.1, RP1-281H8.3, OGFOD1P1, IFIT1B, FGF1, PENK, PCSK2, OSTN, GPR68, RP11-697E2.6,
SYT3, MSANTD3, SLIT1, MEGF11, SLC1A2, RP3-422G23.4, EPOP, C8orf89, UBE2QL1, GAL, RGS11, CENPS, RP11-327P2.7, CAMKV, NOS1, FRMD3, HMGN2P17, SH3GL1P1, NRG3, RPL7AP65, APOC2, VN1R80P, RP11-467J12.3, SLC4A1APP2, PAIP1P1,
HMGN1P20, UBTFL8, PPIAP6, RHBG, GGN, AL022067.1, RP11-326C3.16, ATG5, RP11-144C15.2, RAC1P4, ODAD4, ZSWIM5P2, PLPP4, GAPDHP44, AC010150.1, MTCYBP3, RP1-228P16.7, CATSPERE, STARD6, SYF2, RP11-158M2.6, RPS8P10, NPM1P13, OR10AA1P, ERICH6,
AC004938.5, RP11-522B15.1, CTD-2063L20.1, NDRG4, TEKT4P2, RPL39P36, RP11-983G14.3, PKMP3, TMEM198, RP11-578F21.1, RP11-1281K21.10, UBA52P7, NPY, GRIA2, PCP2, ZNF501, LRRC18, NPPC, ASL, RP11-492D6.3, SEPTIN5, ETV1, RP4-803A2.1, TAGLN3, DOK6,
NUDCD3, KIF5A, GARNL3, OTULINL, DUXA, ENC1, AP000281.1, ACOT9, SPDYE21, RP11-713H12.2, SLC25A4, ELOVL2, KLHL14, SMIM30, ENO2, JPH4, ARC, RP1-190J20.2, SLC8A3, C1orf87, RPL29P3, HS6ST3, DNAJB1, WASH2P, PTGR3,
PHYHIPL, UNC13A, PXDNL, LRRC8B, KIF1B, TMEM221, TM6SF1, CTD-2623N2.3, RPL30P11, BBOX1, BMERB1, GSDME, MRPL49P1, SCN11A, HOXD4, TRNT1, ZWILCH, NCOA7, AC016549.1, CHRNA3, ZNF530, POM121L1P, TBX3, SMPD3, RP11-347C18.1,
CDH12, RP11-724O16.1, FAIM2, ZNF780B, SRGAP3, TMEM120A, KIF26A, CIMIP5, EXOC6, ASIC4, CH17-39B16.1, CRMP1, RERG, GBX2, RAB26, GRIK1, AGPS, FAM162B, DEPDC4, TMEM53, CDK8, ACVR1C, RP5-864K19.6, NPM1P37, PTDSS1,
CTD-2545M3.6, TPO, PCDH17, TRAF5, NENF, CRABP1, LRRC4C, NBPF13P, RP11-616K22.1, DPYSL3, RP11-2C24.9, INO80B-WBP1, ZMYND11, WDR12, GALNT13, TVP23BP1, HIGD2B, MAPK8, RP11-407P18.1, ENPP3, PCDH15, KLC4, SOX17, RP11-507M3.1, FBXL4,
PTPRR, NRN1, CBLN2, AFF2, HRH4, LRRN1, ARFGAP1, MCF2L, SEC63P1, OXSR1, CTB-33G10.1, HPCAL4, DNER, MAP3K4, CITED1, CHGB, RPL23P2, TPST1, GABRR1, TMEM108, DACT1, VEPH1, MAP1B, RBM24, RPS4XP6,
FAM13C, RP11-120J4.1, LGALS17A, CPEB4, ZCCHC9, CHD5, RP1-168P16.3, RABGAP1L, PLK5, AP000354.2, RBMXL1, ZNF175, ADCY8, FNBP1L, KRR1, PARN, RP11-231P20.6, AGAP6, DBR1, ADAM20P1, MATCAP2, NPM1P9, ZNF85, NOL10, LRRC34,
LUZP2, ZNF138, HTR1E, VIP, FRMD8P1, CCDC136, ZNF596, GABRB3, SOCS6, JAZF1, FAM216B, CDS1, ENHO, RP11-486A14.1, NCAM1, LIN7A, MPZL1, UBOX5, CACNA1B, LFNG, SNX17, ENTREP1, FTLP10, TYR, FXYD6,
TRABD2B, VPS41, DMRTC2, ZNF703, MRPS18B, LTBP3, MAP2, BRD10, MRPS31P4, GNG2, AC113404.1, ZNF852, PRH1, MAPK8IP1, SMARCAL1, TGS1, RPL7AP14, MMGT1, NRCAM, COQ7, GTPBP1, TTF1, TSC22D1, RP11-552E4.3, ZC3H7A

Transcription factor: ZNF155 (zinc finger protein 155)
